# CDK5 (cyclin dependent kinase 5)

Organism: Homo sapiens
Source: KEA3, The Kinase Library library
Content: substrates predicted from peptide-array kinase motifs

Predicted substrates (718):
SYNC, CDKN2AIP, TNFRSF11A, ASH1L, SF3B1, MEX3D, APC2, HNF1A, NHSL3, TBKBP1, NKX2-4, ARHGAP4, PELP1, PLPP6, USP36, TTBK2, SPHK2, KIAA1217, FAM178B, SLC12A9, SIAH2, UBTF, SLBP, MRTFA, LENG8,
DCAF10, INPP5F, RANBP10, PI4K2A, ATP2B1, WDR44, MAP7D1, SIPA1L1, RBL2, RASIP1, JAG2, SRCAP, COIL, CASKIN1, HAUS6, ACVR2A, KANK2, FOXQ1, BLTP3B, PPP1R12A, APBB1IP, TLE4, ZC3HC1, E2F4, NOP58,
ANKRD34A, SYNPO, CDAN1, SRP72, NCOA5, IRAK2, STUB1, DAZAP1, MAGI3, UBE2E1, POGZ, SAMD14, JPH1, PKD2, RAB42, AHDC1, MED13, ZNF268, PPP1R16A, PPP1R35, GSTA2, BRSK1, PPP4R3B, PTPN1, TCOF1,
WASHC2A, BCAS3, KLHDC4, KLF11, ZEB1, HMGA2, ABL2, SP2, NFATC2IP, PRKAR2B, APIP, JADE1, LMNB2, SMTN, HELB, TPX2, AKNA, MACF1, TANC2, KRABD3, SNRK, TAF4, EPN1, FER1L6, SUPT5H,
CNOT1, ABLIM1, MAP2K1, SLU7, PRP4K, MAST3, MTUS2, INO80B, MPLKIP, MTX1, SP110, TNRC18, ATF7IP, CREBZF, ZZZ3, MAP7D2, MZF1, CTNND2, FLNA, COL7A1, PHACTR3, MAP3K11, RAPGEF2, TRIP10, PTTG2,
CEP162, PDZD8, RREB1, BPTF, PNPLA2, WDFY4, ITCH, SYTL5, SMN2, ADGRG1, FMNL1, SCAF1, DLG1, EI24, SRSF1, TJP3, KANK3, KIAA1671, USP24, RAPGEF1, DDX24, STK10, ZNF385A, TRERF1, CNOT2,
ADD1, ADD2, ZFPL1, PTHLH, BLTP3A, SH3PXD2B, DCAF1, PERM1, RNPS1, RB1, FOSL2, ANKHD1, ENDOV, ARHGEF11, RPS6KB2, MSL3, MCM9, POMT2, REXO1, ZC3H11B, TMC8, LARP4, HASPIN, ARHGEF17, COL14A1,
RASA4, FNDC3A, PROSER1, SRSF2, RPAIN, FOXP1, RBMX2, FOXL2, DEAF1, ZNF335, TBX18, RALGPS2, DNAJC1, TFAP4, HSPA12B, DDX54, ZNF579, TJP2, CNTROB, BAHD1, RASA4B, KIF1C, SIPA1L3, WDR47, ZSWIM5,
FBRS, ELK1, SEC62, GTF2I, CRY2, HDLBP, SMN1, AHCTF1, FAM171B, EXPH5, PAK4, SCLY, BRAF, PRR14L, KMT2B, ELL, RSL1D1, FLNB, EMILIN1, BCL9, ACSL4, CEP350, CDC20, CCDC97, REV1,
KMT2A, YIPF1, POLR3D, CNOT12, LSM14B, HTRA2, ATAD2, NFATC4, KRI1, HIVEP1, SP5, TMPRSS13, GPR162, PRR36, CACTIN, PEG10, KAT6B, ANKRD12, NIPBL, ZNF532, DOCK1, TET3, MAPT, TLK1, SCARF2,
GAREM1, NECTIN2, DDN, MAP1A, HCN2, TMED8, INO80C, SYN1, CTR9, CCDC86, BRF2, SIRT6, CENPT, FMNL2, ZNF837, SRRM2, SORBS3, CHMP7, NKX2-2, NUP160, HJURP, SMG1, BBC3, TBC1D14, TMIGD2,
MIS18BP1, GTF3C2, SH2D3C, TEPSIN, KCNAB2, BEND5, RSBN1L, ZFC3H1, MCC, GSE1, TSC22D4, SSH2, ATG4C, COL9A2, CD2BP2, ANAPC1, MARCKSL1, SPEG, XRCC1, UBA6, BCL9L, FAM110A, ZNF414, PLEC, MED9,
NOS2, ICE1, PROSER3, ZDHHC23, H1-5, TNS2, SNX15, KIFC3, NKX2-1, PLEKHM1, IRS4, GPRIN3, OPHN1, RTKN, TRPS1, FBXO28, CHAMP1, PABIR1, CCDC137, RBM15, SNTB1, COL12A1, GLYR1, ZNF444, NCOA3,
WASHC2C, P2RY2, KAT8, EHBP1, SCRIB, LSR, WNK3, PLEKHH1, DNAJC6, BCL11A, KDM6B, FOXO1, BAZ2B, LIG3, PARP2, FAM161B, PTPN18, RIPOR1, VGLL4, TOR4A, KAT7, MORC2, CDC42BPB, FOXK2, ARMCX2,
PLEKHG2, SHROOM2, PPP1R26, ZBTB16, SYDE1, BCOR, EDC3, WIZ, TPR, TFCP2, NACA, MPRIP, ANK2, EPN3, CEP164, PPM1D, MVB12B, PHIP, DNAJC30, CT83, BTBD7, USP42, DOP1B, PPP1R18, TP53BP1,
TIPIN, ADRB1, DTX1, SNTB2, BLTP1, IKBKE, CDHR5, NFAT5, FAM168B, NFIC, TLCD2, ALKBH5, GAS2L1, TPRG1L, GMPS, CROCC, JAG1, VASH1, JUND, PDS5B, CRYBG1, EVPL, MGA, PTBP3, DLG5,
IPMK, MSL3B, KMT2D, GSTA3, ZCCHC8, TICRR, STRN4, MAP3K21, PRKAG2, CCDC88C, DUSP8, LIN54, GSTA1, AKIRIN2, MKI67, AFDN, WTIP, NOP9, PLEKHG3, CARMIL2, KAZN, MDC1, OPLAH, TRMT44, PROB1,
RASAL3, PRR11, KIF13B, RBL1, PLCH1, TAF6, SIRT2, THEMIS, STMN2, R3HDM1, NEK1, H1-1, MARK1, BCL11B, RIOK3, PRAG1, NUCLEOLIN, LSM11, RUNDC1, FRS2, ERF, H1-2, RBMXL1, ANKRD13D, UBE2O,
ZSWIM8, HIVEP2, ZMYM3, MICALL2, SACK1H, ZNF264, MAP4, EPS8L2, RAB44, ARHGEF26, CHD9, LRATD1, KANSL3, CD33, MYCN, DTNB, UHRF1, RAD9A, GORASP1, PEAR1, MYC, MAST4, TTN, ZDHHC5, SYDE2,
SCNM1, DOCK4, ZDHHC8, FOXN3, NUFIP2, BEGAIN, BEST3, CASS4, ANKRD63, PRC1, LARP1, TUT7, SMAD3, CEP170, ZNF48, BBX, AFF1, PPP1R13L, SIT1, NFE2L2, CDT1, TACC2, MBOAT7, CDCA5, ANKRD17,
ILF3, HAO2, PDZD4, ARHGAP22, TUT4, ARID3A, CAMSAP2, NFATC1, H1-3, CAMSAP3, POLR1F, IQSEC1, EIF4ENIF1, PWWP2A, EHMT2, CDC6, PKN1, ZNF598, DMWD, PLEKHG5, DNM1L, LMOD1, INPP5D, CELSR3, HNRNPUL1,
RSBN1, SHANK2, REV3L, INPPL1, SLC41A1, FSD1, SPEN, TRAK2, EFHD2, NCOA2, CCDC8, ATF6, ARHGEF18, ZFPM1, BRME1, KLF6, SRCIN1, BICC1, CASC3, DNMT1, DNLZ, DYNC1LI2, RBBP6, SLX4, FBF1,
DDHD1, ADD3, TJAP1, OCIAD1, PHF8, WIPF1, MISP, RUNX2, ARHGEF1, ANKLE2, SVIL, BCLAF3, ZNF592, KLHL9, PRX, ZC3H13, YEATS2, ANKRD34B, TELO2, ZFYVE28, BAZ2A, ADAM17, RELL1, CLIP2, EHHADH,
KCNQ3, ALPK3, SRGAP3, PCF11, TFPT, RPL12, ZNF622, CAP1, FNBP1, PSD2, PRDM2, VASN, KIF26A, SNPH, RNF38, CACNA1H, PHF20, CEP170B, ANO2, SORBS1, ZXDC, CNOT10, MNAT1, THRAP3, PLEKHA5,
SOX18, FOXK1, EP400, SYNJ2, CAVIN3, NCKAP5L, CDK5R2, ZKSCAN4, NPRL3, VPS37D, OBSCN, CBARP, CIT, MAP4K1, CPNE5, ARHGEF40, PDXDC1, RABEPK, AUTS2, HTT, MARCKS, CHD2, PABIR2, ZNF608, TWIST1,
HADHA, DAGLA, CFAP97, DOK3, RAB11FIP2, MTCL1, SIPA1L2, MSL2, UCKL1, PPP1R3D, INAVA, HAPSTR1, KCNB1, ATF2, ZC3H18, DCP1B, ZNF687, EGLN2, EML3, MICAL3, SMAP1, CIC, BUD13, PRKN, RAD54L,
RUSC2, WAPL, VPS13B, MAPKBP1, SLAIN2, WEE1, MZT2B, PCLO, RRP15, BCR, SETD1A, WDR74, GMIP, ZCCHC7, PCNX3, IRS2, SUV39H1, SPAG1, FHIP1B, TRA2A, PRR14, CRTC1, ZNF219, NECAB2, SIPA1,
MYBL2, DOCK5, ULK1, MELK, MPHOSPH8, RFX2, LARP1B, NIBAN1, PLEKHA4, SGPP1, TAOK2, USP20, RGS3, MICALL1, ACIN1, MCTP1, USP6NL, CYS1, PTTG1, DISP2, DYNC1LI1, H1-4, APC, CUL9, DNM3,
MAST2, DST, PKN3, PRR12, AKIRIN1, SNAPIN, AFAP1, EVC, CBX4, HEPACAM, RAPGEF6, IQCE, RASAL2, MARVELD2, MAP3K6, HPS3, GPHN, DUS3L
